# gene expression

Organism: Macaca mulatta
Source: Gene Ontology annotations
Aspect: biological process
Further genes annotated only to more specific terms: 2152
Evidence codes: IEA electronic annotation

The process in which a gene's sequence is converted into a mature gene product (protein or RNA). This includes the production of an RNA transcript and its processing, as well as translation and maturation for protein-coding genes.

Genes annotated directly: involved in, IEA (83):
- ABCC6 (ATP binding cassette subfamily C member 6)
- ANKH (ANKH inorganic pyrophosphate transport regulator)
- AP3B1 (adaptor related protein complex 3 subunit beta 1)
- ATF2 (activating transcription factor 2)
- BAP1 (BRCA1 associated deubiquitinase 1)
- BLOC1S6 (biogenesis of lysosomal organelles complex 1 subunit 6)
- BMP2 (bone morphogenetic protein 2)
- BMP4 (bone morphogenetic protein 4)
- CELF3 (CUGBP Elav-like family member 3)
- CERS2 (ceramide synthase 2)
- CHD2 (chromodomain helicase DNA binding protein 2)
- CHRD (chordin)
- CTNNBL1 (catenin beta like 1)
- CUL3 (cullin 3)
- CUL4B (cullin 4B)
- DDIT3 (DNA damage inducible transcript 3)
- DDX17 (DEAD-box helicase 17)
- DIS3L (DIS3 like exosome 3'-5' exoribonuclease)
- DLX3 (distal-less homeobox 3)
- ECE1 (endothelin converting enzyme 1)
- EDN1 (endothelin 1)
- EDNRA (endothelin receptor type A)
- EDNRB (endothelin receptor type B)
- ENPP1 (ectonucleotide pyrophosphatase/phosphodiesterase 1)
- EXOSC3 (exosome component 3)
- FBN1 (fibrillin 1)
- FOXP2 (forkhead box P2)
- GATA3 (GATA binding protein 3)
- GATA6 (GATA binding protein 6)
- GLI2 (GLI family zinc finger 2)
- GOLPH3 (golgi phosphoprotein 3)
- GRHL3 (grainyhead like transcription factor 3)
- GTF2B (general transcription factor IIB)
- HDAC3 (histone deacetylase 3)
- IKBKE (inhibitor of nuclear factor kappa B kinase subunit epsilon)
- IL17A (interleukin 17A)
- IL33 (interleukin 33)
- IWS1 (interacts with SUPT6H, CTD assembly factor 1)
- JUNB (JunB proto-oncogene, AP-1 transcription factor subunit)
- KLF4 (KLF transcription factor 4)
- LOC713490 (RNA-binding protein 4)
- LPAR3 (lysophosphatidic acid receptor 3)
- MAFB (MAF bZIP transcription factor B)
- MECP2 (methyl-CpG binding protein 2)
- MYD88 (MYD88 innate immune signal transduction adaptor)
- NFIB (nuclear factor I B)
- NFKB1 (nuclear factor kappa B subunit 1)
- NKX2-1 (NK2 homeobox 1)
- NOG (noggin)
- NOTCH1 (notch receptor 1)
- NOX4 (NADPH oxidase 4)
- NPC1 (NPC intracellular cholesterol transporter 1)
- NXPE3 (neurexophilin and PC-esterase domain family member 3)
- PCF11 (PCF11 cleavage and polyadenylation factor subunit)
- PDGFB (platelet derived growth factor subunit B)
- PLEC (plectin)
- PRDM1 (PR/SET domain 1)
- PRICKLE1 (prickle planar cell polarity protein 1)
- PTGDS (prostaglandin D2 synthase)
- RASAL2 (RAS protein activator like 2)
- RBM14 (RNA binding motif protein 14)
- REN (renin)
- RHBDF2 (rhomboid 5 homolog 2)
- RXRA (retinoid X receptor alpha)
- SHANK3 (SH3 and multiple ankyrin repeat domains 3)
- SIX1 (SIX homeobox 1)
- SLC1A1 (solute carrier family 1 member 1)
- SLC3A1 (solute carrier family 3 member 1)
- SMAD3 (SMAD family member 3)
- SOX4 (SRY-box transcription factor 4)
- SOX9 (SRY-box transcription factor 9)
- STAT6 (signal transducer and activator of transcription 6)
- TAF10 (TATA-box binding protein associated factor 10)
- TBR1 (T-box brain transcription factor 1)
- TFAP2B (transcription factor AP-2 beta)
- TNFRSF1A (TNF receptor superfamily member 1A)
- TNFSF13B (TNF superfamily member 13b)
- TRAF3IP2 (TRAF3 interacting protein 2)
- TUBA4A (tubulin alpha 4a)
- VPS54 (VPS54 subunit of GARP complex)
- WNK4 (WNK lysine deficient protein kinase 4)
- WNT3A (Wnt family member 3A)
- ZIC3 (Zic family member 3)

Identifier: GO:0010467
Parent terms: is a macromolecule biosynthetic process
Child terms with annotated genes: RNA-templated transcription (3); cytokine production (15); production of molecular mediator of immune response (30); DNA-templated transcription (544); RNA processing (754); mRNA export from nucleus (49); protein maturation (463); mitochondrial gene expression (82); protein biosynthetic process (432)
